Organism: Caenorhabditis elegans
Source: WormEnrichr library Coexpression Predicted GO Biological Process 2018
Set type: genes predicted for the term from their co-expression with genes already linked to it

Genes (163):
shn-1, unc-14, dyf-2, dop-5, cca-1, hlh-30, che-12, pdfr-1, nca-2, plc-1, syd-1, egl-19, nhr-3, unc-70, spc-1, unc-44, unc-41, clip-1, mig-10, F10E7.9, lin-59, zag-1, hda-4, tom-1, M03C11.1,
camt-1, dpy-27, myrf-2, rgs-1, abts-3, rpm-1, sdn-1, dep-1, olrn-1, unc-103, lin-17, rbf-1, egl-10, qui-1, ten-1, zfh-2, F47G4.4, hlb-1, unc-5, unc-16, dpy-23, daf-19, unc-80, madd-2, syg-2,
lin-14, lad-2, daf-1, pde-1, cdh-3, vab-3, unc-53, che-3, jmjd-3.1, unc-73, coh-1, syg-1, unc-83, mapk-15, C24A8.6, che-2, dgk-1, gap-1, unc-2, exc-5, ogt-1, set-16, osm-1, sup-37, aat-3,
dys-1, Y67D8C.9, ddr-1, rbc-1, lrch-1, ckk-1, apa-2, pmk-2, egl-2, tol-1, bug-1, pac-1, mab-20, ttx-1, lrk-1, tpa-1, daf-5, pkn-1, trk-1, zfp-1, mgl-2, gbb-1, egl-30, ceh-6, B0198.3,
cnt-2, frm-3, epg-7, zoo-1, nsy-1, ebax-1, klc-2, unc-13, jph-1, plx-2, daf-3, cpna-5, plx-1, atgp-1, magi-1, sax-3, sulp-1, ldb-1, unc-86, mgl-3, unc-36, lgc-39, atg-2, slo-1, cls-3,
ric-19, frm-1, jac-1, dsh-1, jnk-1, aex-3, lgl-1, sma-9, exc-7, unc-31, sad-1, sem-4, unc-26, gpcp-1, ser-3, cfi-1, syd-2, cbp-1, let-526, unc-79, gar-3, snx-27, gcy-22, unc-33, unc-18,
dyf-1, ckr-2, acy-1, kin-29, ptp-3, unc-10, daf-4, lrp-2, gap-2, gpa-7, egl-27, gid-2, fmi-1

Gene set: negative regulation of apoptotic process (GO:0043066)
